microRNA set: PSAPL1
Species: Homo sapiens
Database: miEAA, miRTarBase mature

microRNAs (21):
- hsa-miR-199a-5p
- hsa-miR-6749-3p
- hsa-miR-6514-3p
- hsa-miR-3664-3p
- hsa-miR-4783-3p
- hsa-miR-6811-3p
- hsa-miR-550a-3-5p
- hsa-miR-5196-3p
- hsa-miR-199b-5p
- hsa-miR-1266-5p
- hsa-miR-124-5p
- hsa-miR-4302
- hsa-miR-216a-5p
- hsa-miR-6806-5p
- hsa-miR-550b-2-5p
- hsa-miR-1972
- hsa-miR-648
- hsa-miR-1271-3p
- hsa-miR-214-5p
- hsa-miR-550a-5p
- hsa-miR-4518
